Neutrophil, Bone marrow, Lung Adenocarcinoma
Homo sapiens, CellMarker 2.0

Cell Ontology: CL:0000775
Papers: Microdissection of the Bulk Transcriptome at Single-Cell Resolution Reveals Clinical Significance and Myeloid Cells Heterogeneity in Lung Adenocarcinoma. Frontiers in immunology 2021 (PMID 34659209)
Tissue: Bone marrow
Condition: Lung Adenocarcinoma

Marker genes (15):
- PI3 (peptidase inhibitor 3): experiment (PMID 34659209)
- GBP4 (guanylate binding protein 4): experiment (PMID 34659209)
- TNFSF13B (TNF superfamily member 13b): experiment (PMID 34659209)
- IFIT3 (interferon induced protein with tetratricopeptide repeats 3): experiment (PMID 34659209)
- IFITM2 (interferon induced transmembrane protein 2): experiment (PMID 34659209)
- DUSP2 (dual specificity phosphatase 2): experiment (PMID 34659209)
- IRF1 (interferon regulatory factor 1): experiment (PMID 34659209)
- S100A8 (S100 calcium binding protein A8): experiment (PMID 34659209)
- GBP5 (guanylate binding protein 5): experiment (PMID 34659209)
- GBP1 (guanylate binding protein 1): experiment (PMID 34659209)
- TAGAP (T cell activation RhoGTPase activating protein): experiment (PMID 34659209)
- SLAMF6 (SLAM family member 6): experiment (PMID 34659209)
- CXCL8 (C-X-C motif chemokine ligand 8): experiment (PMID 34659209)
- STAT1 (signal transducer and activator of transcription 1): experiment (PMID 34659209)
- TAP1 (transporter 1, ATP binding cassette subfamily B member): experiment (PMID 34659209)
